Organism: Candida albicans SC5314
Source: Candida Genome Database phenotype annotations

Genes whose perturbation gives this phenotype (2):
- VPS15 (ubiquitin-binding serine/threonine protein kinase): null, homozygous diploid, large-scale survey PMID:24363364
- VPS51 (Vps51p): null, homozygous diploid, large-scale survey PMID:24363364

Phenotype: virulence: decreased (protamine A)
Parent terms: is a virulence: decreased
